Organism: Rattus norvegicus
Source: Rat Genome Database disease ontology annotations
Evidence codes: IDA direct assay; ISO sequence orthology

Genes annotated directly (8):
- Galnt3 (polypeptide N-acetylgalactosaminyltransferase 3): ISO from ClinVar PMID:15133511; ISO from CTD PMID:17710231
- Kl (Klotho): ISO from CTD PMID:17710231
- Pth (parathyroid hormone): IDA PMID:23548309; ISO from CTD PMID:12399635; ISO PMID:23211335
- Poc1a (POC1 centriolar protein A): ISO from ClinVar PMID:25741868
- Fgf23 (fibroblast growth factor 23): ISO from CTD PMID:17710231
- Gnas (GNAS complex locus): ISO from ClinVar PMID:25741868
- Acvrl1 (activin A receptor like type 1): ISO from ClinVar PMID:12700602
- Slc34a1 (solute carrier family 34 member 1): ISO PMID:18835926; ISO PMID:20418498

Disease: hyperphosphatemia
A phosphorus metabolism disease characterized by hyperphosphatemia and abnormal deposits of phosphate and calcium in joints and soft tissues, results from abnormal phosphorus metabolism and has material basis in mutations in the FGF23, GALNT3 or KL gene.
Identifier: DOID:0050459
Synonyms: hyperphosphatemias
Parent terms: is a phosphorus metabolism disease
Child terms with annotated genes: hyperphosphatemic familial tumoral calcinosis (3)
